Organism: Homo sapiens
Source: CellMarker 2.0
Tissue: Serum
Condition: normal

Marker genes (2):
- IL-1β: experiment (PMID 33613537)
- IL18 (interleukin 18): reported as IL-18; experiment (PMID 33613537)

Cell type: Monocyte, Serum
Cell Ontology: CL:0000576
Papers: Detection of In Vivo Inflammasome Activation for Predicting Sepsis Mortality. Frontiers in immunology 2021 (PMID 33613537)
